Gene list: PMC4471824-mmc4.xlsx-Up-Downregulated Genes-Unnamed 15
Species: Homo sapiens
Database: Enrichr library Rummagene signatures
Study: PMC4471824
Set type: gene sets mined from supplementary tables of open-access papers
Resource: https://rummagene.com/

Labelled up (14):
AGR3, AGTR1, DIO1, EBF3, GAD1, GPM6B, KRT24, MAMDC2, MYH6, MYOZ1, NCAM1, PLP1, SLFN5, TF
